Organism: Rattus norvegicus
Source: TransmiR v3, ChIP-seq

Level 1: binding at a predicted promoter (6):
- rno-mir-9a-3
- rno-mir-137
- rno-mir-153
- rno-mir-124-3
- rno-mir-204
- rno-mir-7b

Transcription factor: Rest (RE1-silencing transcription factor)
